# photoreceptor outer segment

Organism: Rattus norvegicus
Source: Gene Ontology annotations
Aspect: cellular component
Evidence codes: IBA biological aspect of ancestor; IDA direct assay; IEA electronic annotation; ISO sequence orthology; ISS sequence or structural similarity

The outer segment of a vertebrate photoreceptor that contains a stack of membrane discs embedded with photoreceptor proteins.

Genes annotated directly (20):
- Cacna1f (calcium voltage-gated channel subunit alpha1 F): located in, IDA PMID:11526344
- Gnat1 (G protein subunit alpha transducin 1): is active in, IBA | located in, IDA PMID:10396627; IDA PMID:11931744; IEA; ISO
- Gnat2 (G protein subunit alpha transducin 2): is active in, IBA | located in, IDA PMID:17591908; IEA; ISO
- Gnat3 (G protein subunit alpha transducin 3): is active in, IBA
- Gngt1 (G protein subunit gamma transducin 1): located in, IDA PMID:10396627; IDA PMID:11931744; IEA
- Grk1 (G protein-coupled receptor kinase 1): is active in, ISO | located in, IEA; ISO
- Guca1a (guanylate cyclase activator 1A): located in, IDA PMID:9620085; IEA; ISO
- Guca1b (guanylate cyclase activator 1B): located in, IDA PMID:9620085; IEA; ISO
- Inha (inhibin subunit alpha): located in, IDA PMID:7596220
- Mertk (MER proto-oncogene, tyrosine kinase): located in, IDA PMID:11861639
- Opn1mw (opsin 1, medium wave sensitive): is active in, IBA | located in, IDA PMID:20209167; IEA; ISO
- Opn1sw (opsin 1, short wave sensitive): is active in, IBA | located in, IDA PMID:20209167; IEA; ISO
- Opn3 (opsin 3): is active in, IBA
- Opn5 (opsin 5): is active in, IBA
- Rapgef4 (Rap guanine nucleotide exchange factor 4): located in, IDA PMID:19883736
- Rho (rhodopsin): is active in, IBA; ISO | located in, IDA PMID:8814134; IEA; ISO
- Sag (S-antigen visual arrestin): is active in, IBA | located in, IDA PMID:10396627; IEA; ISO
- Shank2 (SH3 and multiple ankyrin repeat domains 2): located in, ISS; ISO
- Stx3 (syntaxin 3): located in, ISS; ISO
- Ush1c (USH1 protein network component harmonin): located in, IDA PMID:14578428; ISO

Genes annotated directly: located in, ISO (23):
- Abca4 (ATP binding cassette subfamily A member 4)
- Ahi1 (Abelson helper integration site 1)
- Bbs7 (Bardet-Biedl syndrome 7)
- Cep290 (centrosomal protein 290)
- Cnga1 (cyclic nucleotide gated channel subunit alpha 1)
- Cnga3 (cyclic nucleotide gated channel subunit alpha 3)
- Gnb1 (G protein subunit beta 1)
- Gnb5 (G protein subunit beta 5)
- Kif17 (kinesin family member 17)
- Map1a (microtubule-associated protein 1A)
- Myo5a (myosin VA)
- Myo7a (myosin VIIA)
- Myrip (myosin VIIA and Rab interacting protein)
- Nup42 (nucleoporin 42)
- Prcd (photoreceptor disc component)
- Prkca (protein kinase C, alpha)
- Prom1 (prominin 1)
- Prph (peripherin)
- Ptgs1 (prostaglandin-endoperoxide synthase 1)
- Ptprk (protein tyrosine phosphatase, receptor type, K)
- Rgs9 (regulator of G-protein signaling 9)
- Rpgr (retinitis pigmentosa GTPase regulator)
- Tulp1 (TUB like protein 1)

Genes annotated directly: located in, IEA (10):
Cdc50a, Gucy2f, Impg1, Pde6d, Pde6g, Pex6, Pip4k2a, Spata7, Vcan, Wdr19

Genes annotated directly: is active in, IBA | located in, IEA; ISO (4):
- Cngb3 (cyclic nucleotide gated channel subunit beta 3)
- Pdc (phosducin)
- Cngb1 (cyclic nucleotide gated channel subunit beta 1)
- Pcare (photoreceptor cilium actin regulator)

Genes annotated directly: located in, IEA; ISO (25):
Arr3, Bbs4, Bsg, Cep250, Cerkl, Cfap410, Crb1, Gucy2e, Hnf1a, Ift140, Ift20, Iqcb1, Kifap3, Map1b, Myo3b, Ocrl, Pcdh15, Pde6b, Prph2, Rab27a, Rd3, Rgs9bp, Rom1, Rp1, Rp1l1

Genes annotated directly: located in, ISS; IEA; ISO (4):
- Mak (male germ cell-associated kinase)
- Cib2 (calcium and integrin binding family member 2)
- Lyar (Ly1 antibody reactive)
- Magi2 (membrane associated guanylate kinase, WW and PDZ domain containing 2)

Shown not to apply (1):
- Myo7a : located in, ISO

Further genes annotated to more specific terms (13):
Ank3, Atp1a4, Cdhr1, Gnb3, Pde6a, Pde6c, Pde6h, Phlpp2, Slc24a1, Slc24a2, Slc24a4, Sptbn5, Tmem237

Identifier: GO:0001750
Parent terms: is a cellular anatomical structure; part of photoreceptor cell cilium
Child terms with annotated genes: photoreceptor outer segment membrane (19); photoreceptor disc membrane (10); cone photoreceptor outer segment (8); rod photoreceptor outer segment (10)
